Organism: Homo sapiens
Source: miEAA, miRPathDB GO Biological process mature

microRNAs (1):
hsa-miR-149-5p

microRNA set: negative regulation of histone deacetylation
